Organism: Mus musculus
Source: MSigDB 2026.2.Mm, GO biological process

Members (116):
- Ptprd (protein tyrosine phosphatase receptor type D)
- Slitrk5 (SLIT and NTRK-like family, member 5)
- Iqsec2 (IQ motif and Sec7 domain 2)
- Myoc (myocilin)
- Lrrn3 (leucine rich repeat protein 3, neuronal)
- Lrrn1 (leucine rich repeat protein 1, neuronal)
- Slitrk1 (SLIT and NTRK-like family, member 1)
- Prkca (protein kinase C, alpha)
- Thy1 (thymus cell antigen 1, theta)
- Rab40c (Rab40C, member RAS oncogene family)
- Sdc4 (syndecan 4)
- Rac1 (Rac family small GTPase 1)
- Acvrl1 (activin A receptor, type II-like 1)
- Ephb1 (Eph receptor B1)
- Dsg3 (desmoglein 3)
- Smad3 (SMAD family member 3)
- Myh9 (myosin, heavy polypeptide 9, non-muscle)
- Slitrk4 (SLIT and NTRK-like family, member 4)
- Cntnap2 (contactin associated protein-like 2)
- Grid2 (glutamate receptor, ionotropic, delta 2)
- Iqsec1 (IQ motif and Sec7 domain 1)
- Clstn1 (calsyntenin 1)
- Cux2 (cut-like homeobox 2)
- Lrtm2 (leucine-rich repeats and transmembrane domains 2)
- Nlgn1 (neuroligin 1)
- Poldip2 (polymerase (DNA-directed), delta interacting protein 2)
- Efna5 (ephrin A5)
- Oxtr (oxytocin receptor)
- Dlg4 (discs large MAGUK scaffold protein 4)
- Nphp1 (nephronophthisis 1 (juvenile) homolog (human))
- Stau2 (staufen double-stranded RNA binding protein 2)
- Hrg (histidine-rich glycoprotein)
- Kdr (kinase insert domain protein receptor)
- Lims1 (LIM and senescent cell antigen-like domains 1)
- Irx3 (Iroquois related homeobox 3)
- S100a10 (S100 calcium binding protein A10 (calpactin))
- Tbx5 (T-box 5)
- Lrrc4c (leucine rich repeat containing 4C)
- Rock1 (Rho-associated coiled-coil containing protein kinase 1)
- Tek (TEK receptor tyrosine kinase)
- Cldn5 (claudin 5)
- Nrp1 (neuropilin 1)
- Sema4a (sema domain, immunoglobulin domain (Ig), transmembrane domain (TM) and short cytoplasmic domain, (semaphorin) 4A)
- Slitrk6 (SLIT and NTRK-like family, member 6)
- Ephb3 (Eph receptor B3)
- Sema4d (sema domain, immunoglobulin domain (Ig), transmembrane domain (TM) and short cytoplasmic domain, (semaphorin) 4D)
- Syndig1 (synapse differentiation inducing 1)
- Crb3 (crumbs family member 3)
- Thbs2 (thrombospondin 2)
- Map4k4 (mitogen-activated protein kinase kinase kinase kinase 4)
- Oxt (oxytocin)
- Fermt2 (fermitin family member 2)
- Epha2 (Eph receptor A2)
- Itgb1bp1 (integrin beta 1 binding protein 1)
- Slitrk2 (SLIT and NTRK-like family, member 2)
- Srpx2 (sushi-repeat-containing protein, X-linked 2)
- Cav1 (caveolin 1, caveolae protein)
- Lrtm1 (leucine-rich repeats and transmembrane domains 1)
- Enpp2 (ectonucleotide pyrophosphatase/phosphodiesterase 2)
- Actr3 (ARP3 actin-related protein 3)
- Ghrl (ghrelin)
- Cttn (cortactin)
- Ppm1f (protein phosphatase 1F (PP2C domain containing))
- Dlg5 (discs large MAGUK scaffold protein 5)
- Agt (angiotensinogen)
- Vstm5 (V-set and transmembrane domain containing 5)
- Agrn (agrin)
- Col16a1 (collagen, type XVI, alpha 1)
- Clstn2 (calsyntenin 2)
- Abl1 (Abl proto-oncogene 1, non-receptor tyrosine kinase)
- Gsk3b (glycogen synthase kinase 3 beta)
- Cldn1 (claudin 1)
- Nphp4 (nephronophthisis 4 (juvenile) homolog (human))
- Epb41l5 (erythrocyte membrane protein band 4.1 like 5)
- Ube2v2 (ubiquitin-conjugating enzyme E2 variant 2)
- Xlr3b (X-linked lymphocyte-regulated 3B)
- Ephb2 (Eph receptor B2)
- Opcml (opioid binding protein/cell adhesion molecule-like)
- Ankrd28 (ankyrin repeat domain 28)
- Iqgap1 (IQ motif containing GTPase activating protein 1)
- Tsc1 (TSC complex subunit 1)
- St8sia2 (ST8 alpha-N-acetyl-neuraminide alpha-2,8-sialyltransferase 2)
- Fmn1 (formin 1)
- Ace2 (angiotensin converting enzyme 2)
- Cbln1 (cerebellin 1 precursor protein)
- Musk (muscle, skeletal, receptor tyrosine kinase)
- Cbln2 (cerebellin 2 precursor protein)
- Ptprj (protein tyrosine phosphatase receptor type J)
- Clstn3 (calsyntenin 3)
- Hopx (HOP homeobox)
- Wnt4 (WNT family member 4)
- Cul5 (cullin 5)
- Gdf2 (growth differentiation factor 2)
- Wnt7a (WNT family member 7A)
- Il17a (interleukin 17A)
- Xlr4b (X-linked lymphocyte-regulated 4B)
- Rnf7 (ring finger protein 7)
- Adgrl1 (adhesion G protein-coupled receptor L1)
- Nlgn2 (neuroligin 2)
- Nrxn1 (neurexin I)
- Bdnf (brain derived neurotrophic factor)
- Slitrk3 (SLIT and NTRK-like family, member 3)
- Bhlhb9 (basic helix-loop-helix domain containing, class B9)
- Ptpn11 (protein tyrosine phosphatase, non-receptor type 11)
- Vegfa (vascular endothelial growth factor A)
- Lrrc4b (leucine rich repeat containing 4B)
- Nlgn3 (neuroligin 3)
- Il1rap (interleukin 1 receptor accessory protein)
- Pik3r1 (phosphoinositide-3-kinase regulatory subunit 1)
- Asic2 (acid-sensing ion channel 2)
- Eef2k (eukaryotic elongation factor-2 kinase)
- Adnp (activity-dependent neuroprotective protein)
- Slit2 (slit guidance ligand 2)
- Cdkl5 (cyclin dependent kinase like 5)
- Il1rapl1 (interleukin 1 receptor accessory protein-like 1)
- Cfl1 (cofilin 1, non-muscle)

Set: GOBP_POSITIVE_REGULATION_OF_CELL_JUNCTION_ASSEMBLY
positive regulation of cell junction assembly
Exact source: GO:1901890
